Gene set: histone deacetylation (GO:0016575)
Species: Caenorhabditis elegans
Database: WormEnrichr library GO Biological Process AutoRIF
Set type: genes linked to the term through PubMed papers that mention both

Genes (22):
set-2, gad-3, anmt-1, egl-43, rbr-2, mep-1, nhr-67, ash-2, ubc-9, lin-12, sir-2.1, lin-1, lin-40, lag-2, his-24, rba-1, smo-1, fos-1, rcq-5, lin-39, daf-16, egl-27
